BST1 (Homo sapiens): relations recorded in curated interaction databases

BST1 interacts with ARSK (BioGRID) [PMID 33961781]; CAV1 (HPRD) [PMID 11866528]; DHODH (BioGRID) [PMID 33961781]; GALNS (BioGRID) [PMID 33961781]; GXYLT2 (BioGRID) [PMID 33961781]; HAPLN3 (BioGRID) [PMID 33961781]; HNF4A (BIND) [PMID 14988562]; ITGA7 (BioGRID) [PMID 33961781]; ITGA8 (BioGRID) [PMID 33961781]; LBP (BioGRID) [PMID 21988832]; OR14J1 (BioGRID) [PMID 33961781]; POGLUT1 (BioGRID) [PMID 33961781]; PPCS (BioGRID) [PMID 33961781]; PRSS21 (BioGRID) [PMID 33961781]; TUBB3 (BioGRID) [PMID 33961781].